Transcription factor: SCML2 (Scm polycomb group protein like 2)
Species: Homo sapiens
Database: TransmiR v3, ChIP-seq

Level 1: binding at a predicted promoter (16):
hsa-mir-10396a, hsa-mir-1282, hsa-mir-142, hsa-mir-3143, hsa-mir-3648-2, hsa-mir-4512, hsa-mir-4745, hsa-mir-4750, hsa-mir-4769, hsa-mir-5004, hsa-mir-564, hsa-mir-663a, hsa-mir-6724-3, hsa-mir-6844, hsa-mir-6850, hsa-mir-8078

Level 2: binding at a promoter supported by high-throughput data (8):
- hsa-mir-1236
- hsa-mir-1306
- hsa-mir-3618
- hsa-mir-3917
- hsa-mir-4485
- hsa-mir-6785
- hsa-mir-6854
- hsa-mir-7705
